Organism: Homo sapiens
Source: Orphanet rare diseases and associated genes

Associated genes (1):
- FAM20C (FAM20C golgi associated secretory pathway kinase): disease-causing germline mutation(s) (loss of function), PMID:25019372

Disease: Osteosclerotic bone dysplasia
A rare disorder defined by generalized osteosclerosis with periosteal bone formation, characteristic facial dysmorphism, brain abnormalities including intracerebral calcifications, and neonatal lethal course.
Identifier: ORPHA:1832
Parent terms: is a Neonatal osteosclerotic dysplasia
